NAD+ binding
Xenopus laevis, Gene Ontology annotations

Binding to the oxidized form, NAD, of nicotinamide adenine dinucleotide, a coenzyme involved in many redox and biosynthetic reactions.

Identifier: GO:0070403
Synonyms: NAD (oxidized) binding; oxidized NAD binding; oxidized nicotinamide adenine dinucleotide binding
Parent terms: is a anion binding; is a NAD binding
Aspect: molecular function
Evidence codes: IEA electronic annotation; ISS sequence or structural similarity

Genes annotated directly (2):
- sirt5.L (sirtuin 5 L homeolog): enables, IEA; ISS
- sirt5.S (sirtuin 5 S homeolog): enables, IEA; ISS

Genes annotated directly: enables, IEA (17):
sirt2.S uxs1.S hadh.L sirt6.S sirt1.L sirt1.S cryl1.L ehhadh.S cryl1.S sirt7.L uxs1.L sirt4.L hadha.S sirt3.S sirt6.L hadha.L sirt3.2.L
